Gene list: ELSPBP1
Species: Homo sapiens
Database: Harmonizome dataset Pathway Commons Protein-Protein Interactions
Description: epididymal sperm binding protein 1. The protein encoded by this gene belongs to the sperm-coating protein family of epididymal origin. This protein and its canine homolog are the first known examples of proteins with four tandemly arranged fibronectin type 2 (Fn2) domains in the Fn2-module protein family. [provided by RefSeq, Jul 2008] (NCBI Entrez Gene Database, 64100)
Link: http://www.ncbi.nlm.nih.gov/gene/64100
Set type: interacting protein
Association: protein-protein associations from low-throughput or high-throughput protein-protein interaction data
Measurement: association by data aggregation

Genes (13):
- EP300 (EP300 lysine acetyltransferase)
- ID1 (inhibitor of DNA binding 1)
- ID2 (inhibitor of DNA binding 2)
- ID3 (inhibitor of DNA binding 3)
- MYF5 (myogenic factor 5)
- MYF6 (myogenic factor 6)
- MYOD1 (myogenic differentiation 1)
- MYOG (myogenin)
- NEDD9 (neural precursor cell expressed, developmentally down-regulated 9)
- PSMD4 (proteasome 26S subunit ubiquitin receptor, non-ATPase 4)
- TAL1 (TAL bHLH transcription factor 1, erythroid differentiation factor)
- TWIST1 (twist family bHLH transcription factor 1)
- UBC (ubiquitin C)
